Organism: Homo sapiens
Source: Harmonizome dataset GO Biological Process Annotations 2025
Set type: biological process
Association: gene-biological process associations from curated gene annotations
Measurement: association by literature curation

Genes (48):
CCDC66, SMC1A, KIF4B, PIBF1, ABRAXAS1, AAAS, KIF15, BCCIP, AURKB, RACGAP1, CDCA8, KIFC1, RHOA, MISP, PMEPA1, RAB11A, KIF3B, KIF2A, MZT1, CLASP1, CLASP2, KIF4A, MAP9, TPX2, AURKC,
ABRAXAS2, KPNB1, PRC1, SPICE1, SMC3, STAG2, WRAP73, BIRC5, OFD1, UHRF1, GOLGA2, RANGRF, INCENP, KIF23, CHEK2, ZNF207, LSM14A, FLNA, CEP192, MAP10, KIF11, CCDC61, ARHGEF10

Set: mitotic spindle assembly
Link: http://amigo.geneontology.org/amigo/term/GO:0090307
